C-C chemokine receptor activity
Mus musculus, miEAA, miRPathDB GO Molecular function mature

microRNAs (1):
- mmu-miR-122-5p
